# abnormal oculomotor nerve morphology

Organism: Mus musculus
Source: Mouse Genome Informatics, Mammalian Phenotype annotations of single-gene genotypes

any structural anomaly of the third cranial nerve, which normally sends motor fibers to the levator muscles of the eyelid and to the superior rectus, inferior rectus, and inferior oblique muscles of the eye; and also sends parasympathetic efferents to the muscles controlling pupillary constriction and accommodation

Genes whose perturbation gives this phenotype (11):
- Otx2 (orthodenticle homeobox 2): Otx2<tm1Sia>/Otx2<+> PMID:7590242
- Tubb3 (tubulin, beta 3 class III): Tubb3<tm1.1Ece>/Tubb3<tm1.1Ece> PMID:20074521
- Nr6a1 (nuclear receptor subfamily 6, group A, member 1): Nr6a1<tm1Coo>/Nr6a1<tm1Coo> PMID:16530751
- m2Sapc: m2Sapc/m2Sapc PMID:16354937
- Sema3f (sema domain, immunoglobulin domain (Ig), short basic domain, secreted, (semaphorin) 3F): Sema3f<tm1.2Ddg>/Sema3f<tm1.2Ddg> PMID:12890759
- Col4a2 (collagen, type IV, alpha 2): Col4a2<em1(IMPC)Wtsi>/Col4a2<em1(IMPC)Wtsi>
- Efnb1 (ephrin B1): Efnb1<tm1.1Sor>/Efnb1<tm1.1Sor> PMID:15037550
- m1Sapc: m1Sapc/m1Sapc PMID:16354937
- Nrp2 (neuropilin 2): Nrp2<Gt(GST039)Byg>/Nrp2<Gt(GST039)Byg> PMID:10707971
- Kif21a (kinesin family member 21A): Kif21a<tm1.1Ece>/Kif21a<+> PMID:24656932; Kif21a<tm1.1Ece>/Kif21a<tm1.1Ece> PMID:24656932
- Phox2a (paired-like homeobox 2a): Phox2a<tm1(Phox2b)Mist>/Phox2a<tm1(Phox2b)Mist> PMID:16319924

Further genes annotated to more specific terms (5):
- En1 (engrailed 1)
- Rpgrip1l (Rpgrip1-like)
- Tfap2a (transcription factor AP-2, alpha)
- Polb (polymerase (DNA directed), beta)
- B9d2 (B9 protein domain 2)

Identifier: MP:0001061
Synonyms: abnormal CN-III morphology
Parent terms: is a abnormal cranial nerve morphology
Child terms with annotated genes: absent oculomotor nerve (4); thin oculomotor nerve (2)
